GO term: nuclear mRNA surveillance of mRNA 3'-end processing
Species: Schizosaccharomyces pombe
Database: Gene Ontology annotations
Description: The set of processes involved in identifying and degrading mRNAs with incorrectly formed 3'-ends within the nucleus.
Identifier: GO:0071031
Synonyms: nuclear mRNA catabolic process of mRNA with aberrant 3'-ends; nuclear mRNA quality control of mRNAs with aberrant 3'-ends
Parent terms: is a nuclear mRNA surveillance
Aspect: biological process
Evidence codes: IBA biological aspect of ancestor; IMP mutant phenotype

Genes annotated directly (5):
- air1 (TRAMP complex zinc knuckle subunit Air1): involved in, IBA
- dis3 (3'-5' exoribonuclease subunit Dis3): involved in, IMP PMID:25240800; IBA
- iss1 (fip1-like pre-mRNA polyadenylation factor): involved in, IMP PMID:32101745
- mmi1 (YTH family RNA-binding protein Mmi1): involved in, IMP PMID:25989903; IMP PMID:26670050
- rrp41 (exosome 3'-5' phosphorolytic exoribonuclease Rrp41): involved in, IMP PMID:25240800
